# 'de novo' actin filament nucleation

Organism: Canis lupus familiaris
Source: Gene Ontology annotations
Aspect: biological process
Evidence codes: IEA electronic annotation

The actin nucleation process in which actin monomers combine in the absence of any existing actin filaments; elongation of the actin oligomer formed by nucleation leads to the formation of an unbranched filament.

Genes annotated directly (1):
- JMY (junction mediating and regulatory protein, p53 cofactor): involved in, IEA

Identifier: GO:0070060
Parent terms: is a actin nucleation
